Organism: Canis lupus familiaris
Source: Gene Ontology annotations
Aspect: cellular component
Evidence codes: IEA electronic annotation

Genes annotated directly: part of, IEA (5):
- COQ9 (coenzyme Q9)
- COQ6 (coenzyme Q6, monooxygenase)
- COQ3 (coenzyme Q3, methyltransferase)
- COQ5 (coenzyme Q5, methyltransferase)
- COQ4 (coenzyme Q4)

GO term: ubiquinone biosynthesis complex
A protein complex composed of enzymes and accessory factors of the ubiquinone (CoQ) biosynthesis pathway. In E. coli, the complex is composed of seven proteins: UbiE, F, G, H, I, J and K. In eukaryotes, the complex is located on the matrix face of the inner mitochondrial membrane and includes COQ3, COQ4, COQ5, COQ6, COQ7, COQ9.
Identifier: GO:0110142
Synonyms: complex Q; CoQ Biosynthetic Complex; CoQ metabolon; CoQ-synthome; Ubi complex
Parent terms: is a catalytic complex
